Organism: Mus musculus
Source: Gene Ontology annotations
Aspect: molecular function
Evidence codes: IEA electronic annotation; ISO sequence orthology; ISS sequence or structural similarity

Genes annotated directly (7):
- Psmc5 (protease (prosome, macropain) 26S subunit, ATPase 5): enables, ISS; IEA; ISO
- Psmc2 (proteasome (prosome, macropain) 26S subunit, ATPase 2): enables, ISO
- Bcl10 (B cell leukemia/lymphoma 10): enables, ISS; IEA; ISO
- Runx2: enables, ISO
- Atf4: enables, ISO; IEA
- Ighmbp2 (immunoglobulin mu DNA binding protein 2): enables, ISO
- Med1 (mediator complex subunit 1): enables, ISO; IEA

Genes annotated directly: enables, IEA; ISO (7):
- Foxf2 (forkhead box F2)
- Hsf1 (heat shock factor 1)
- Jun
- Rela (Rela proto-oncogene, NFKB subunit)
- Thap7 (THAP domain containing 7)
- Thra (thyroid hormone receptor alpha)
- Trp53 (transformation related protein 53)

Further genes annotated to more specific terms (47):
Ahr, Ar, Brf1, Brf2, Btaf1, Cand1, Cand2, Crebbp, Ctdp1, Dr1, Drap1, Edf1, Ercc1, Ercc4, Esr1, Fbl, Gtf2a1, Gtf2a2, Gtf2b, Gtf2e2, Gtf2f1, Hnrnpf, Hnrnpu, Mtor, Naca,
Nkx2-1, Nolc1, Nop58, Nr3c1, Nr3c2, Optn, Polr1e, Psmc1, Rnf4, Ruvbl1, Ruvbl2, Taf1, Taf11, Taf12, Taf13, Taf7, Tbp, Tcf4, Utf1, Yeats2, Zbtb43, Znhit6

GO term: general transcription initiation factor binding
Binding to a general transcription initiation factor, a protein that contributes to transcription start site selection and transcription initiation.
Identifier: GO:0140296
Parent terms: is a transcription factor binding
Child terms with annotated genes: RNA polymerase III general transcription initiation factor binding (3); RNA polymerase II general transcription initiation factor binding (26); RNA polymerase I general transcription initiation factor binding (1); TBP-class protein binding (30)
